# cytoplasmic side of plasma membrane

Organism: Homo sapiens
Source: Harmonizome dataset GO Cellular Component Annotations 2023
Set type: cellular component
Association: gene-cellular component associations from curated gene annotations
Measurement: association by literature curation

The leaflet the plasma membrane that faces the cytoplasm and any proteins embedded or anchored in it or attached to its surface. (Gene Ontology, GO_0009898)

Genes (125):
- ACP1 (acid phosphatase 1)
- CDH1 (cadherin 1)
- RNF31 (ring finger protein 31)
- FARP1 (FERM, ARH/RhoGEF and pleckstrin domain protein 1)
- RGS8 (regulator of G protein signaling 8)
- FERMT2 (FERM domain containing kindlin 2)
- DLG1 (discs large MAGUK scaffold protein 1)
- SYK (spleen associated tyrosine kinase)
- GM2A (ganglioside GM2 activator)
- FADD (Fas associated via death domain)
- CDK16 (cyclin dependent kinase 16)
- PTK6 (protein tyrosine kinase 6)
- RGS2 (regulator of G protein signaling 2)
- CHMP4C (charged multivesicular body protein 4C)
- AP2B1 (adaptor related protein complex 2 subunit beta 1)
- MAP2K2 (mitogen-activated protein kinase kinase 2)
- TRAF6 (TNF receptor associated factor 6)
- HTRA2 (HtrA serine peptidase 2)
- TRAF5 (TNF receptor associated factor 5)
- KCNIP1 (potassium voltage-gated channel interacting protein 1)
- GRAMD2A (GRAM domain containing 2A)
- TIRAP (TIR domain containing adaptor protein)
- BLK (BLK proto-oncogene, Src family tyrosine kinase)
- JUP (junction plakoglobin)
- TIAM1 (TIAM Rac1 associated GEF 1)
- FES (FES proto-oncogene, tyrosine kinase)
- CACNB4 (calcium voltage-gated channel auxiliary subunit beta 4)
- FRMD1 (FERM domain containing 1)
- GCOM1 (GCOM1, MYZAP-POLR2M combined locus)
- STAC3 (SH3 and cysteine rich domain 3)
- AP2A1 (adaptor related protein complex 2 subunit alpha 1)
- SPTB (spectrin beta, erythrocytic)
- EZR (ezrin)
- TRAF1 (TNF receptor associated factor 1)
- EXOC7 (exocyst complex component 7)
- DIABLO (diablo IAP-binding mitochondrial protein)
- AP2A2 (adaptor related protein complex 2 subunit alpha 2)
- TRAF2 (TNF receptor associated factor 2)
- ZAP70 (zeta chain of T cell receptor associated protein kinase 70)
- TRAF3 (TNF receptor associated factor 3)
- RASA3 (RAS p21 protein activator 3)
- HCK (HCK proto-oncogene, Src family tyrosine kinase)
- PLEKHA4 (pleckstrin homology domain containing A4)
- LILRB4 (leukocyte immunoglobulin like receptor B4)
- PTPN4 (protein tyrosine phosphatase non-receptor type 4)
- DSG1 (desmoglein 1)
- MYH9 (myosin heavy chain 9)
- RAB21 (RAB21, member RAS oncogene family)
- TRADD (TNFRSF1A associated via death domain)
- TH (tyrosine hydroxylase)
- SNX5 (sorting nexin 5)
- PTPN3 (protein tyrosine phosphatase non-receptor type 3)
- AKAP5 (A-kinase anchoring protein 5)
- PPP3CA (protein phosphatase 3 catalytic subunit alpha)
- FYN (FYN proto-oncogene, Src family tyrosine kinase)
- YES1 (YES proto-oncogene 1, Src family tyrosine kinase)
- SNX18 (sorting nexin 18)
- AJAP1 (adherens junctions associated protein 1)
- SRMS (src-related kinase lacking C-terminal regulatory tyrosine and N-terminal myristylation sites)
- OSBPL2 (oxysterol binding protein like 2)
- BIRC2 (baculoviral IAP repeat containing 2)
- ERRFI1 (ERBB receptor feedback inhibitor 1)
- SAMD10 (sterile alpha motif domain containing 10)
- FER (FER tyrosine kinase)
- CHMP4A (charged multivesicular body protein 4A)
- FRK (fyn related Src family tyrosine kinase)
- CYTH1 (cytohesin 1)
- ESYT2 (extended synaptotagmin 2)
- CHMP7 (charged multivesicular body protein 7)
- RGS1 (regulator of G protein signaling 1)
- IQGAP1 (IQ motif containing GTPase activating protein 1)
- ESYT3 (extended synaptotagmin 3)
- CHMP4BP1 (charged multivesicular body protein 4B pseudogene 1)
- JAK1 (Janus kinase 1)
- STAC (SH3 and cysteine rich domain)
- TRAF3IP2 (TRAF3 interacting protein 2)
- TYK2 (tyrosine kinase 2)
- ALOX15 (arachidonate 15-lipoxygenase)
- AP2S1 (adaptor related protein complex 2 subunit sigma 1)
- KCNAB2 (potassium voltage-gated channel subfamily A regulatory beta subunit 2)
- PTPRC (protein tyrosine phosphatase receptor type C)
- GRAMD1A (GRAM domain containing 1A)
- IKBKB (inhibitor of nuclear factor kappa B kinase subunit beta)
- FRMD6 (FERM domain containing 6)
- RACGAP1 (Rac GTPase activating protein 1)
- TGM3 (transglutaminase 3)
- JAK3 (Janus kinase 3)
- LITAF (lipopolysaccharide induced TNF factor)
- SRC (SRC proto-oncogene, non-receptor tyrosine kinase)
- LCK (LCK proto-oncogene, Src family tyrosine kinase)
- PTEN (phosphatase and tensin homolog)
- SOCS3 (suppressor of cytokine signaling 3)
- FGR (FGR proto-oncogene, Src family tyrosine kinase)
- CYLD (CYLD lysine 63 deubiquitinase)
- S100A6 (S100 calcium binding protein A6)
- AP2M1 (adaptor related protein complex 2 subunit mu 1)
- C2CD2L (C2CD2 like)
- KRAS (KRas proto-oncogene, GTPase)
- PRMT8 (protein arginine methyltransferase 8)
- LDLRAP1 (low density lipoprotein receptor adaptor protein 1)
- LYN (LYN proto-oncogene, Src family tyrosine kinase)
- SAMD12 (sterile alpha motif domain containing 12)
- CHUK (component of inhibitor of nuclear factor kappa B kinase complex)
- SHROOM4 (shroom family member 4)
- JAK2 (Janus kinase 2)
- PTPN7 (protein tyrosine phosphatase non-receptor type 7)
- PTPN20 (protein tyrosine phosphatase non-receptor type 20)
- PTP4A1 (protein tyrosine phosphatase 4A1)
- KCNAB1 (potassium voltage-gated channel subfamily A regulatory beta subunit 1)
- PTPN22 (protein tyrosine phosphatase non-receptor type 22)
- CARMIL2 (capping protein regulator and myosin 1 linker 2)
- RHOA (ras homolog family member A)
- PGM5 (phosphoglucomutase 5)
- MYD88 (MYD88 innate immune signal transduction adaptor)
- GEM (GTP binding protein overexpressed in skeletal muscle)
- SPTA1 (spectrin alpha, erythrocytic 1)
- DLG4 (discs large MAGUK scaffold protein 4)
- NPHS2 (NPHS2 stomatin family member, podocin)
- MIEN1 (migration and invasion enhancer 1)
- PKP4 (plakophilin 4)
- ANK1 (ankyrin 1)
- G6PD (glucose-6-phosphate dehydrogenase)
- SYAP1 (synapse associated protein 1)
- STAC2 (SH3 and cysteine rich domain 2)
- PALM (paralemmin)

Link: http://amigo.geneontology.org/amigo/term/GO:0009898
